GO term: coronary artery morphogenesis
Species: Canis lupus familiaris
Database: Gene Ontology annotations
Description: The process in which the anatomical structures of coronary arteries are generated and organized. Coronary arteries are blood vessels that transport blood to the heart muscle.
Identifier: GO:0060982
Parent terms: is a artery morphogenesis; is a coronary vasculature morphogenesis
Aspect: biological process
Evidence codes: IEA electronic annotation

Genes annotated directly (1):
- NOTCH1 (notch receptor 1): involved in, IEA
